Compound: AS-605240
Species: Homo sapiens
Database: DSigDB
Evidence: ChEMBL activity

Targets (1):
- MTOR (mechanistic target of rapamycin kinase): Potency 16481.6 nM
